microRNA set: GO0003073 regulation of systemic arterial blood pressure
Species: Mus musculus
Database: miEAA, miRWalk GO mature

microRNAs (4):
- mmu-miR-503-5p
- mmu-miR-190a-5p
- mmu-miR-7b-5p
- mmu-miR-758-3p
